AT4G01280 (part 2 of 3)
Arabidopsis thaliana, AGRIS AtRegNet

DAP-seq targets, PMID 27203113, continued:
AT3G30216, AT5G14730, AT2G17000, AT3G15900, RR16, AT4G12382, AT4G12900, AT1G33090, AT2G05914, GALT1, BGLU32, AT3G21140, UTR2, AT3G31970, AT5G17460, AT5G48270, AT4G07425, AT4G27130, NDT2, AT4G10500, AT1G17400, AT2G07791, AT4G27850, LOB, sks5,
AT3G42190, MEE69, AT3G43715, AT1G33740, AT1G63855, AT2G16050, AT2G35260, AT1G70944, AT1G36360, XERO1, UMAMIT17, AT3G57770, AT2G46550, AT4G21216, AT5G59105, AT1G54320, AT5G14970, AT1G62695, AT4G27620, AT4G07812, AT1G36320, AT3G46500, AT5G50361, AT3G56270, RHA3A,
AT2G30220, AT3G29140, LCR56, AT1G21320, AT5G01880, AT1G50660, AT3G28695, FBD1, ABI5, AT5G65660, AT3G44280, AT1G18735, LTP4, AT2G37200, MYB117, SAP7, AT1G11670, SEC3A, PBL1, GH9B17, AT1G52190, RIN13, MIR156d, PUM11, SNG1,
AT1G29660, NLA, CYP71A15, PEX11E, AT3G31380, AT1G68040, AT5G43105, ATGA2OX3, AT2G37610, ATI2, LKP2, AT3G17340, BGLU45, AT4G35510, ATL15, AT3G29130, ERF15, MIF2, ELI3-2, AT2G16490, TPR13, AT1G49740, SCRL6, AT1G65875, AT4G16748,
AT2G10537, NAC089, AT4G12290, AT4G12500, AT1G36260, ATK4, AT5G35805, ARA6, SLD1, AT5G28143, GA2OX6, NIK2, AAC1, ACHT2, AT3G23870, PUB17, MLP423, FBW2, AT4G32800, AT5G48680, AT5G38030, ZIP10, AGD13, MEE22, AT1G26921,
AGC2-1, AT1G67900, MTO1, AT1G50970, DIN11, ACS6, AT4G17900, CPZ, AT4G12065, PBP1, XTH28, AT5G53140, AT2G06940, AT1G67025, SNF7.2, AT1G50950, AT1G52780, ATSIK, MYB81, MLP329, AT1G19900, AT2G14843, HA1, LSM3B, AT2G04100,
AT3G16510, AT3G52530, AT5G30495, AT1G53460, AT2G12935, AT1G73602, RALFL30, AT3G21970, AT5G47060, AT5G63500, AT4G36500, AT1G65490, RBOH F, SOS3, GH9B9, RR20, AT3G28915, AT1G78500, COBL2, MIR156f, bHLH093, TCP17, TCP16, AT3G24513, AT5G12950,
AT3G60700, AT1G28190, PLC4, AT1G13310, AT5G44500, ATS1, IDD2, AT5G45790, AT4G12140, AT5G10410, ASG8, AT3G55070, AT4G11190, AT1G58230, AT2G35345, AT1G30814, AT4G14615, AT2G23790, AT3G49520, ELIP1, AT1G31710, AT1G65352, AT1G47910, CYCT1;3, TBL33,
AT3G08820, AT4G15420, AT3G42794, AT1G66930, AT1G30830, AT1G26911, AT5G53480, MAG2, AT3G07280, AT1G14020, GulLO7, PDX2, AT3G02620, AT3G05130, AT3G30388, IMS2, SHV2, AT1G54440, MIR416, AT1G69510, AT2G04930, SBE2.1, EMB2016, AT5G34869, AGP31,
ELF4, AT4G12990, MYB29, MYB118, AT3G13594, AT3G57370, NIT3, EXPA16, AT5G02690, PAL4, AT5G13340, AT1G23724, AT1G75370, AT2G12405, AT3G30122, AT4G02610, TPPE, AT5G22580, HA2, CSN6B, AT1G33870, AT2G43371, AT3G28780, AT1G58320, ADL6,
AT5G53900, AT3G22980, ECT4, AT3G15640, AT2G34123, AT1G27660, SADHU3-1, MTA, PLDP2, CLA1, AT2G34835, AT2G19130, MIR773a, AT4G22485, AT3G12710, AT3G42803, AT1G42980, AT1G45242, AT1G58590, EDA6, AT1G50730, AT3G06160, AT3G13228, KNAT3, PEPR2,
AT4G09300, AT4G09100, AT4G14720, AT4G01670, AT2G26030, AT4G01960, CHR23, AT2G13146, TRE1, AT5G31685, UGT76D1, AT2G15870, CAM5, AT2G16505, AT2G36724, AT2G21640, IGMT5, AT3G60961, CUL2, AT4G01890, AT5G38960, AT4G26670, SRS7, MIR836, LOV1,
SERPIN1, AT2G14850, AT1G36490, AT5G10990, AT3G43120, CPSRP54, ERMO2, AT3G56330, PTAC17, AT3G28540, AT1G36570, AT5G22520, bHLH121, AT3G10430, XYL1, AT4G17830, CPK31, MKK9, AT5G35560, AT4G37553, AT2G19320, AT5G30520, ABCB19, AT3G28550, WCRKC2,
AT2G21235, AT2G22750, AT5G22990, AT5G25205, PAPP2C, FMO GS-OX4, AT1G70885, PRP40A, AT3G19500, AT2G21010, YUC5, AT5G38975, AT3G42542, AT3G28918, PKS1, AT3G20030, LCR53, AT3G29734, RALFL8, AT3G02910, AT5G47445, ABCG10, AT2G28580, AT3G48550, ECA4,
AT5G11580, AT1G05370, AT1G69890, AT5G43550, AT3G23060, AT1G50760, MEE18, AT3G42806, AT1G60240, AT1G22610, AT4G26910, AT3G29265, AT3G42763, AT1G69825, DIN10, AT5G22850, UTR6, LCR72, tny, AT2G30780, GAMT2, CUE1, AHL20, BCP1, AT5G62865,
AT4G15650, sks18, OMT1, AT5G66820, AT5G51790, KUP9, TKPR2, AT1G32049, ATJ6, AT4G25620, AT1G47730, GCL1, AT4G06617, OFP5, AT1G32430, AT3G13940, AT4G31620, AT3G63006, AT3G30836, AT4G05595, AT3G43990, MCM5, AT5G27280, AT1G62870, IPT8,
AT4G09360, RBL2, AT4G39270, AT1G52490, NEK1, AT4G07324, AT2G04260, MIR164b, AT1G61240, AT5G35580, AT5G39245, AT3G42722, AT1G10020, AT5G14030, FLS1, AT4G22050, AT2G04090, AT3G28310, AtS40-3, AT3G45800, CYP72A14, AT2G03955, AT5G02860, AT2G43255, GLR1.1,
BBX26, AT5G10800, AT4G01455, AT2G18938, AT2G26450, AT1G67510, AVP1, AT1G52696, DOF2, AT1G44835, BAP1, CER3, AT5G26717, AT1G31983, AT5G24190, PHO1, AT2G41830, AT3G18145, AT5G29602, AT3G46380, GDU5, AT1G21050, CYP71A14, AT5G37145, AT5G26830,
AT5G63220, AT5G19130, AT4G21240, AT4G06522, AT5G35250, AT5G23035, SCPL32, AT1G48745, AT4G27700, CYP71B38, AT3G30418, AT5G65305, AT3G16280, AT4G04426, AT3G30845, NAKR3, AT1G35333, AT4G07583, PIRL4, AT3G30250, AT1G04430, AT3G28440, SHR, AT4G19550, AT5G48420,
PDCB4, CYCD5;1, AT1G49200, AT5G41835, AT5G06610, AT1G49980, BBX21, XIF, AT3G32280, KCS8, SEH1H, TPS21, AT1G55400, AT1G32460, AT1G77750, BGAL5, AT1G52700, AT5G63620, EXP26, AT5G59050, AT4G12750, AT1G47578, TSB1, SPL, BHLH100,
AT5G52840, AT2G07620, AT5G62460, AT1G45100, AT4G22520, AT1G22120, AT1G56270, AT1G48100, AT2G15880, AT2G07600, AT2G28320, UGT72E1, AT5G09630, AT4G24290, AT3G55795, PAC1, ATPI4K ALPHA, AT5G25840, AT2G46662, PME31, YSL4, MES17, AT5G26020, AT2G40008, AT1G25370,
AT2G27505, LCR73, AT2G30160, AT1G66830, PTAC4, AT2G01300, RALFL29, SEC61 BETA, PDLP6, AT4G23000, AT4G13690, AT3G25630, AT4G37180, AT5G51410, AT5G46871, AT4G06676, AT4G22592, CRK39, AT3G47580, MYB98, AT5G63940, AT1G31990, AT3G47680, AT2G01330, LSP1,
AT5G38750, CYP76C1, MCT1, APG8A, AT5G40348, AT2G16680, AT4G06498, PBS3, AT1G07700, AT5G27770, DRP4C, MAA3, AT3G10116, TET3, NYC1, AT1G51350, BLH7, AT5G53905, KAN2, AMT1;2, PKp3, RHA1A, AT5G27750, EXO70F1, AT5G27230,
BGLU21, AT3G59480, ATMS1, AT3G55670, AT5G17340, AT4G15040, FPF1, AT5G37795, SPL10, AT2G05820, PATL1, ATM1, AT1G20795, AT5G19090, SHM7, DCF, AT4G08035, AT2G04820, AMSH1, OPT2, RSH3, AT5G09445, WRKY65, AT2G07290, AT2G45180,
AT2G19390, PAP6, AT4G22190, AT1G18540, IBR3, AT3G49710, AT1G43570, HB-3, AT3G33172, AT4G24644, AT3G22492, AT2G15345, AT3G22090, AT2G07780, AT1G35640, MSS1, RHA3B, AT3G21338, CYCJ18, AT3G60238, AT3G50925, ALL1, AT2G30000, EXPB1, AT3G29618,
AT1G51980, AT2G17240, AT3G23170, AT5G11080, MOT1, AT2G24395, AT3G29185, AT1G64420, AT5G04750, AT2G13710, AT3G49030, AT1G49360, AT3G57250, AT2G11870, LHB1B1, NF-YC3, APK, AGL42, HSL1, AT2G32340, AT2G06090, cICDH, PHE1, XBAT35, AT1G30757,
AT1G53282, AGL38, NAC047, VPS24.2, MYB5, AT1G75210, AT3G22810, AT2G22482, AT5G21280, CYP94B1, THE1, AT5G38710, AT4G15610, AT3G52510, PCFS4, AT2G01422, AT1G15060, CID7, AT3G45500, AT1G12120, FLA10, MYB59, ACO1, AT5G47170, AT4G16563,
APK2A, cwINV6, AT1G46048, ABCD1, AT2G10405, AT1G47900, PID, AT1G15125, AT3G55573, AT3G50651, GLU1, AT3G31373, RVE2, SADHU5-1, XTH4, GRIK1, MPK5, OTP51, AT4G23610, AT4G15680, NIA2, AT5G27880, AT5G38910, AT1G24300, AGL31,
UGT84A3, AT3G44240, AT5G25490, IMPA-8, AT1G17940, CSLG3, RTFL16, LUP1, AT3G01310, AT5G42690, AT1G33940, AT3G42810, AT3G23145, GLTP3, ckl8, AT2G12462, TAP46, AT5G42220, RPS1, TPK1, DIS2, AT2G20010, IDD16, AT1G61750, AT3G45242,
AAE15, AT5G18990, AT1G43820, AT5G29020, AT5G65040, AT3G60750, AT4G04190, GH9B6, AT5G44574, AT5G27870, AT1G42450, LIS, NIR1, MGT5, AT3G45430, AT2G35742, AT1G32585, AT1G32690, EIL2, AT1G59970, AT5G18420, AT2G23230, AT4G15080, AT4G36791, AT4G23490,
MYB119, AT1G20657, AT1G52140, AT2G18490, CYP707A1, AT3G43360, AT3G48510, AT4G26280, SUVH5, MYB3, AT5G28253, AT1G50890, UMAMIT35, AT4G26385, AT1G44094, AT1G20940, ALDH5F1, AT4G16750, AT4G32990, SWEET10, VGD1, LBD11, AT4G26660, AT4G05918, AT1G33330,
PRP4, AT1G14260, TIR1, AT1G61920, AT1G61660, AT1G78720, AT1G69140, AT5G04700, AT2G11830, AT1G61080, AT1G76954, RMA3, ICK3, AT5G11070, AT1G35990, AT1G30935, AT2G14550, AT1G24212, AT3G27090, AT5G33380, AT3G30213, AT4G14920, AT3G45740, AT1G30945, OZF2,
AT3G42460, AT5G49320, AT2G14045, AT5G26290, MYB74, AT3G15830, AT5G37310, XCP2, AT1G62863, CLE6, AT3G50570, AGL18, AT3G05937, VHA-A1, AT2G10710, AT4G19480, RL6, MIF1, AT5G02430, AT1G48195, AT3G43546, XTH1, IAA2, SKdZeta, SUP,
RTFL18, AT1G36010, AT1G44080, CRF1, AT5G24210, WRKY56, AT3G46700, AT5G22160, AT5G10060, AT2G28090, AT2G26360, AT5G40830, AT1G26090, AT3G29000, AT1G59790, AT2G32020, AT4G03965, MMZ1, SUVH7, AT4G13840, ARP7, AT1G28630, AT5G56060, AT5G53940, IAA7,
MEF18, AT5G39980, QRT2, RR21, AT1G07050, AT1G26920, KNAT5, AT3G07180, CYP72A10, AT4G14160, AT1G62010, ARF9, AT4G14270, AT4G05540, AT5G38290, UBQ6, AT4G03600, EMF1, AT4G26030, MAPKKK20, PXY, AT-HSFB2B, PANK2, AT5G46645, AT3G10780,
AT1G36305, AT1G50620, SNRK2.2, AT3G45690, AT4G36560, PEN3, TTL3, SPO11-2, SARD1, AT1G49560, AT3G16040, SQE2, AT5G11660, AT1G24000, HB-2, AT5G22780, AT1G76360, AT1G49090, AT4G36770, PG2, AT5G21535, AT4G03640, AT4G19500, AT4G18422, AT1G42120,
HB40, AT3G23171, BBX13, LCR46, AT1G75740, MDAR4, AT1G72090, AT3G26612, LTPG2, AT1G42698, scpl10, AT1G74750, AT3G44610, AT2G23970, TCP14, AT1G50020, MEE11, AT3G57940, AT3G24510, AT1G78010, AT4G20310, AT4G37190, AT2G33370, HEI10, AT2G22720,
DMS11, EME1B, AT1G36495, KCO6, ADS1, AT5G49110, AT2G11190, AT3G56720, AT5G39010, WIP3, AT4G11300, CYP78A5, SUT4, AT3G45540, AT3G29635, AT1G36732, PAD4, AT5G64395, RR23, AT5G35735, PARP2, BRXL1, AT5G43570, AT1G14688, AT2G39920,
AT5G35207, AT1G18610, AT1G30240, AT5G37360, CLE18, AT2G45850, OFP7, AT5G13430, AT1G70150, AT1G35930, AT5G18540, AT4G27790, AT2G14770, AT5G28468, PNG1, RHS12, AT5G28150, AT5G12060, BRC1, AT5G41614, Cand3, AT5G64735, BG3, ML5, AT1G06480,
TOPP4, XTH31, AT1G75800, AT3G15720, AT4G28703, MIR780, MYB6, AT1G29100, AT5G35340, CIA2, MKS1, PUM17, FIP1, AT4G13790, AT2G41580, CLE44, TIP2, RALFL24, AT1G61667, AT2G34140, AT4G09875, AT1G58410, AT2G22122, AT3G53840, AT5G17280,
AT4G08660, GLX2-1, AT4G02325, UBC17, AT2G22426, IAA20, AT5G66710, AT1G64405, SLAH4, AT3G20010, AT1G69070, AT4G10620, SUS5, AT5G22480, AT4G08871, PAP1, AT1G43675, AT3G26010, AT2G37070, ATCSLB05, TUA6, PUB25, AT5G40130, AT5G33200, RTFL10,
AT3G27025, MYB12, AT5G25970, AT4G05087, AT2G10550, CBP60G, AT3G58640, AT1G44075, AT4G29370, AT4G05150, SBT4.13, RD22, AT3G26134, AT5G26749, AGL19, MLO1, LCR5, TUB9, AT5G08060, AT5G07620, AT5G12960, AT5G15780, AT1G14590, AT2G26695, AT1G10280,
ALY4, LCR44, AT2G41670, ATOZI1, CYCD4;1, UGD2, AT2G24330, AGP14, AT2G13840, PRK3, AT5G37150, AT2G10555, AT2G02770, EXO70E1, FAB1C, RK3, ALD1, RAV1, AT1G33120, AT4G10730, WAG1, AT5G61630, BNQ2, ACC1, AT5G24180,
AT4G10820, AT5G18840, AT4G01210, AT5G66675, AT4G32915, AT1G33200, AT3G16560, 2-Cys Prx B, AT5G46720, AT5G53770, TPS1, ZF2, AT4G13215, AT4G03570, LBD5, NIA1, AT1G35150, AT2G16405, CCB3, RIK, AT3G50540, WRKY62, DOF4.7, WRKY40, AT1G52310,
AT3G12835, AT2G20618, AT5G04090, AT1G63740, AT2G24800, SCRL10, ABF2, CAM4, AT5G44020, AT1G05250, AT3G25182, VAMP714, AT3G45210, HXK3, AT2G01580, AT5G47435, HVA22E, AT2G28510, AT4G39360, AT3G07840, AT3G50580, ATE2F2, VAMP728, AT1G51910, AT4G13615,
AT3G56610, AT3G52700, AT1G04880, AT1G70380, AT5G44400, VEL3, BR6OX2, AT2G07520, EP1, RMA1, AT3G14840, GH3.4, AT5G42370, AT4G26810, AT1G66620, AT3G53630, AT2G13470, AT4G19380, AT2G34360, RAV2, AT3G30690, AT2G26100, BZIP24, AT4G06752, AT5G65500,
AT1G16260, AT3G10540, AT5G56975, AT3G29970, MIR164c, AT5G41320, ASG1, AT1G33190, AT5G51812, XLG2, HB53, AT2G24230, AT3G32027, TPR2, AT4G06646, AT1G50330, CRT1, ATCHX1, AT3G32050, PIRL8, KAS III, PD1, AT1G33100, AT2G16270, AT1G60590,
AT3G05932, AT5G28535, MMZ3, AT5G44582, OFP12, AT1G05291, AT4G13040, AGP4, AT1G32520, AT2G10900, BARS1, AT1G14730, AT4G01925, AT1G10140, AT2G30380, RALFL28, AT5G11840, AT5G27730, ERF6, DRP3B, AT3G30727, AT1G77160, AT2G22145, AT5G40470, AT3G33169,
PUP1, AIR12, AT1G55210, AT5G56865, PUM10, AT2G37370, AT3G05440, VIP5, AT4G19930, MSRB5, AT1G04390, AT2G05590, TCX2, AT1G55450, AT3G61118, AT4G22650, AT5G42320, AT3G57460, AT4G10890, AT1G32720, AT5G51930, AT1G61575, AT2G44000, TLL1, AT2G20595,
AT3G55566, ARR11, AT4G25980, AT3G28680, AT5G63990, AT5G62910, AT1G43005, AT4G14740, AT5G01140, LCR7, AT4G16810, AT5G45113, AT3G06145, CYCD2;1, AT3G22345, AT4G23120, AT4G07720, AT1G19230, AT1G58050, ERF-1, AT5G57150, AT1G22570, AT5G26330, AT4G17140, AT5G56368,
ELP6, SHI, AT3G28570, HEMA1, AT5G52450, AT2G25190, AT5G02811, RBP47B, MIR391, AT3G46270, NAC3, AT5G25625, AT2G14710, SUVH2, AT5G49600, LBD33, AT1G11210, AT2G06260, AT2G11640, AT5G53710, AT4G39050, AT1G23510, AT4G04290, AT2G12475, AT1G56553,
BGLU1, AT1G71140, CBF1, LARP6a, AT2G02620, AT3G46610, FBH2, TUA2, AT1G52120, GR-RBP2, AT3G48860, LCR52, AT4G34170, AT5G15810, AGL23, CYP722A1, AT1G54740, AT5G24680, PRXR1, AT2G47200, AT1G71000, AT1G43000, PERK11, AT1G11160, AT3G52870,
AT2G27500, AT3G42090, AT5G67340, AT5G35100, NAC010, IPT4, AT4G02410, AT3G16590, AT5G03220, AT3G23109, AT3G05155, SQP2, AT5G33070, AT1G75770, AT1G31940, PECT1, OFP1, AT5G47420, AT3G57120, AT1G13609, PES1, CPK27, AT2G04370, NCED2, PP2CA,
OCT1, AT5G19221, AT1G22180, AT4G08406, TBL39, AT1G63880, DEP, RKP, AT4G38860, AT2G02880, AT3G26511, HB-8, BT4, AT2G23390, AT4G00920, AGL51, AT5G20120, AT2G17500, RHS14, AT5G13070, AT3G30520, AT1G70782, AT1G32530, AT1G07870, AT2G10253,
AT3G16712, WRKY17, ATHB13, AT1G19040, AT3G18230, AT1G22030, AT1G28305, AT5G57345, AT4G01575, NCED4, AT1G61320, HSFB2A, PES2, AT5G51390, AT2G32520, MIR832, PME1, AT2G46493, AT5G16453, SQE3, AT3G54100, PC1, AT4G31680, RNR2B, TOPP8,
AT4G16610, AT5G43150, AT1G51020, CYP705A22, GATA4, UNE4, ALA1, AT5G52150, AT2G10810, HIT3, AT4G38090, AT1G48550, AT1G54790, MYB28, SNRK2.3, AT2G30690, AT2G13431, AT3G30391, LGO, AT1G52857, AT1G43245, CPK19, AT2G26800, AT1G28310, MYB105,
SCPL34, AT1G76350, AT1G19370, AT1G70120, AT4G09987, PER4, AT5G38380, AT5G25280, AT5G65300, AT5G25210, EXPA15, UGP2, AT3G15750, AT1G76620, AT1G19400, AT5G42910, AT5G22430, GSTF2, AT3G20510, BEH3, AT3G32925, PAP12, AT1G17545, AT2G11005, AT1G49440,
AT1G71360, AT5G29024, EGY1, AT4G04750, AT4G32330, CYP71B22, AT1G65180, MIR159b, AT4G29905, AGL54, AT1G43835, NADP-ME2, AT4G31830, CRF6, AT5G47090, AT3G25795, AT5G06660, AT1G54217, AT2G14835, 4CL8, AT1G10000, AT5G41470, AT3G44091, AT3G42474, AT5G49525,
AT1G76590, CYP706A6, Z-ISO, AT1G20270, DIR5, AT2G21465, NAC007, AT1G48650, AT3G28040, AT5G07410, AT4G31895, AT5G36925, KASI, AT1G43810, AT3G32040, CLE7, RCI2B, CAD5, AT1G52610, AT3G47330, BPC3, CTEXP, AT5G28520, ASML2, AT5G41380,
AT3G13250, AT1G48750, AT5G14140, GASA4, AT3G27880, CPK32, LOL1, AT4G06636, AT4G06635, ETR2, AT1G66820, AT2G42660, AT5G37442, TRM9, AT5G06570, AT5G25400, AT4G09150, AT4G10110, AGL71, AT2G23860, AT5G03370, AT5G25425, VIN3, AT2G30190, AT3G47160,
AT2G18590, AT4G32290, IPS1, AT3G28291, UGT73C1, PERK1, AT2G03932, ACR8, AT3G47020, CYP86C4, AT5G50175, APR1, AT3G43280, TKI1, AT1G18360, AT2G16960, AT5G19540, AT4G12275, ATXR6, AGL34, AT2G19410, AT3G28480, AT1G21490, AT1G77525, AT1G67330,
AT1G35663, ENODL16, AT1G47625, AT4G21215, AT3G06670, PTAC12, AT3G33070, AT4G02120, AT2G35730, AT1G35614, AT2G13110, SWN, AT3G45750, PYK10, AT2G10605, MIOX2, AT5G39840, AT1G36150, DiT2.2, AT3G28670, MIR393a, AT5G06380, MHK, AT1G01670, AT2G24470,
ACT1, AT4G16040, AT4G22440, WRKY10, PRA1.F1, CSTF77, AT1G62240, AT1G73325, AT5G34861, AT1G16750, AT2G14290, AT2G17525, AT1G29020, AT3G59620, AT2G07880, AT5G28937, AT1G36140, AT3G44940, AT5G60000, AT2G31080, AT3G50040, AT3G15534, MES18, AT1G55770, AT1G29110,
ASHH3, CHL, AT5G04020, AT3G12020, AT4G20365, PR-1-LIKE, EXT13, TUB4, GGPS4, AT1G63920, STM, AT5G28073, AT1G52370, AT2G07480, AT5G52710, MIR172b, CMPG2, PP2-A14, AT2G25450, UMAMIT10, DIC3, AT1G53400, AT5G60760, AT4G04390, AT4G14368,
AT1G60070, AT3G28800, AT2G21440, AT1G15920, HB5, ABF1, Rap2.6L, AT3G28120, AT5G16680, AT2G14700, AT4G27657, AT4G28140, MKK10, AT5G25270, RTFL11, AT5G52050, AT2G27660, NHL3, AT3G42970, SERK4, ARAB-1, AT5G65100, AT1G11690, UGT84A2, AT3G17500,
AT3G10040, AT1G76270, AT5G61140, PUX2, AT5G28940, AT2G06875, AT1G20920, AT3G55870, AT4G25410, NIC3, VAMP713, AT2G26215, AT2G05350, AT4G08050, AT2G17920, UGT80B1, PROPEP3, AT2G42760, AT3G28880, SMO2-1, AT2G33160, UBC13, AT2G25185, LINC2, AT1G44970,
AT2G06660, MYB107, TRM33, IDH1, AT1G17410, AT2G40081, AT5G24100, AT1G35435, AT1G50732, PFK3, AT4G06549, MSH5, AT1G35242, AT1G47540, AT5G26233, AT1G43150, HB18, AT5G52020, AT1G45207, PDIL5-3, AT4G19940, AT2G40230, MT2A, SCRL19, RNEE/G,
HCC1, AT3G19540, EDA12, AT2G21520, BGLU28, AT1G21830, AT1G75388, AT2G06410, AT3G11505, AT4G23340, AT5G57210, FRK1, AT5G29026, AT5G41580, AT5G19630, AT5G07630, PAD3, AT2G27260, BRK1, AT3G46630, UCP5, AT4G04745, AT2G24240, JKD, AT5G24080,
ZTL, AT1G34750, AT5G64120, AT4G14103, IKU1, HB6, AT1G66235, NIT4, DL1, AT4G39380, MGP2, AT1G15680, AT3G21710, TPPI, CESA6, AT5G09620, PGRL1B, AT2G43270, NAC019, AT5G63150, MOR1, AT1G19620, AT1G64330, AT2G30650, SDG11,
AL4, PLA2A, AT3G27930, HVT1, AT3G24060, AT3G24535, GSTU27, AT2G44210, SK5, TBL14, CPN60B, NAC014, TRN1, AT2G41200, AT4G12915, ASY2, LHCA4, AT3G32164, IVD, WAVH1, EXPA11, AT3G27590, AT2G16690, MLO8, AT1G17150,
AT5G26890, AT4G23520, NPX1, AT2G16560, AT1G66290, MSL3, HPL1, AT1G71470, AT4G14780, LACS1, AT2G07270, AT4G04293, AT5G53048, AGL20, PUP3, AT4G16141, AT5G65925, EIF3A, HSC70-1, AT1G09980, AT5G32610, AT4G36820, AT5G63190, AT4G38520, AT2G03640,
D6PK, AT5G38600, CAX5, AT4G09850, AT1G56423, YY1, AT3G28400, AT3G03980, AT5G61590, AT2G47870, AT4G28940, AT5G26670, AGP20, AT2G04580, AT2G33410, MPK18, SUR1, CID12, AT3G42800, PDE135, AT3G30843, LBD40, AT5G42000, AT4G19530, AT1G30090,
GLTP2, AT2G11970, GAMMA CAL2, AT1G36915, AT4G19190, UAP56b, ATSAC1B, IPT5, DMR6, AT1G07470, AT3G29105, AUF1, GDU1, ZAP1, AT2G39000, AT1G14580, AT1G68935, AT3G03670, AT1G43040, AUX1, AT1G27530, ADC2, AT4G33960, AVA-P2, MAP1C,
NLP7, AT2G31240, RGP1, AT1G70040, PAB4, WRKY53, AT3G01202, AT1G12000, AT2G21340, PTR6, AT5G67290, COR47, CSLC12, AT2G46560, IGPD, CRCK2, PKT3, AT1G65810, ABCI8, AT4G17098, AT3G30456, MIA40, AT2G17460, AT2G19803, AT2G05420,
NdhT, AT1G47470, AT2G17880, TINY2, AT3G20300, AT5G27970, AT1G65481, AT3G50490, AT4G31270, AT1G12230, AT4G28840, BG5, LYK3, PYR1, AT1G22630, AT5G59930, AT1G36990, SC3, AT1G18720, AT2G03565, AFP3, AT1G19840, AT5MAT, AT1G63100, CMT1,
MCM2, NPQ1, AT1G72530, AT2G23171, AT4G35295, AT2G45750, AT5G35073, AT2G07640, AT5G16030, AT5G33251, AT1G54610, WIN1, AT5G28773, AT1G22440, AT1G35183, AT1G64380, AT1G75920, RECQSIM, MIR777, MIR779, RTFL8, AT1G65950, AT2G45670, HA5, AT4G28180,
AT3G18770, AT3G19920, AT1G70200, AT4G05635, AT1G62880, AT3G30580, AT2G36700, ROXY1, AT1G32420, AT5G44570, AT1G28990, AT2G05600, DIN2, AT3G19274, AT2G22160, MPK7, AT1G30845, AT2G23672, BSK11, ABCG15, AT3G42250, AT3G48640, AT2G05435, AT4G03610, AT5G46040,
AT1G76870, AT5G40620, NDR1, AT2G02515, AT3G28270, RPL3B, LCR75, ACS, AT1G33890, AT3G44516, AT5G37480, AT3G45200, AT4G33940, AT2G03960, AST56, APRR2, CBSX3, AT5G45085, AT5G41730, ftsh3, SEC15A, LHT1, CRA1, CLC-C, AT5G02240,
CRF10, AT4G07390, AT1G53010, AT1G21500, AT2G44710, AT3G24490, AT5G14370, AT2G20597, AT3G32260, AT5G18450, AT2G36500, AT2G24693, AT4G03920, WLIM2a, AT1G67000, AT1G14340, AT4G21366, CASP3, DREB1A, AT5G44585, AT5G35910, AT4G15975, AT3G50560, MES10, CEJ1,
AT1G14470, AMT2, AT5G44840, MYB73, CalS7, PP2-A11, AT2G43640, AT3G11130, RAP2.9, AT1G64180, AT5G26250, AT5G05180, AT1G35590, AT3G25805, MYC3, AT5G40290, AT5G42591, AT1G04150, ABCB16, AT3G19010, AT2G15500, AT1G62610, MAKR1, PRR7, AT3G19870,
AGL33, UAP56a, CRD1, AT5G19860, AT2G05510, AT1G07190, SS4, SAB, AT2G16750, AT1G46192, AT1G20735, LBD18, AT5G58830, AT3G29738, EXL4, AT5G06560, AT2G40130, AT3G14880, AT1G64290, AT3G43530, AT1G36220, AT2G42710, AT1G35700, AT5G48110, AT5G55856,
AT4G35240, MIR867, AT3G29620, PFA-DSP4, UMAMIT43-psi, AT5G24890, AT5G41590, AT3G55290, ZCF125, AT2G36690, AT1G56530, AT2G02700, LCR30, AT1G13390, AT1G35617, ESL1, AT4G24530, AT4G33467, ALDH2C4, AT5G60750, AT2G07212, AT3G42320, WR3, AT5G46580, ACAT2,
AT3G53010, AT2G10226, PK1B, AT3G21410, WOX14, GSL05, MIOX1, AT1G12100, AT3G03930, PMT2, AT4G10130, DOF4.3, CP1, AT5G45640, AT2G29220, AT2G01990, MIS12, AT4G09870, PHT1;3, AT4G22170, NLM1, AT1G35461, AT5G30584, ABF4, AT5G35960,
AT1G61097, AT4G16235, AT5G47900, AT1G14345, AT2G19060, AT1G32250, AT3G13225, AT5G59480, AT4G02750, AT1G36520, AT5G04160, AT4G25170, AT1G56210, AT1G59835, NAC1, AT1G11990, AT5G49215, BGAL7, AT3G58193, AT3G06180, AT4G00130, AT3G43430, AT3G62630, PTF1, AT3G29830,
AT1G61060, AT2G19360, AT3G27410, AT5G28190, AT3G44235, AT1G68240, AT4G31330, AT5G35120, AT3G01230, AT2G26120, AT4G12050, LSM1A, AT4G21213, VTC2, ARFB1B, AT1G63850, AT2G06235, AT1G48080, AT4G03565, AT1G21440, MIR414, AT4G08053, ALDH3H1, WRR4, RBCS3B,
AT1G45165, AT5G24570, AT1G52710, AT1G22720, AT3G22260, AT2G24030, AT1G50870, AT5G04047, CEV1, UCN, EXPA14, YSL7, PSKR1, LARP6c, AT2G27770, WRKY27, CYP705A3, TOM2A, AT5G15750, AT4G30090, AT3G25280, AT5G19015, GPX6, AT3G30390, AT2G25300,
ACA9, AT1G34220, SGP2, AT5G28845, PARVUS, BGAL10, AT1G26620, HB-7, PHO1;H1, AT5G60710, UGE2, AT5G02220, AT1G46554, AT3G23530, RSZ21, AT4G18340, Cand1, AT5G13950, AT4G28775, AT4G36460, AT1G75900, AT3G18250, AT4G08033, AT2G07240, AT1G29010,
AT4G08022, NGA3, AT1G31772, AT1G30050, AT1G77040, AT1G31850, AT5G20790, AT3G15600, AT3G04840, AT3G42445, AT2G26130, NF-YC8, CYCP4;1, AT1G35180, AT5G44705, AT3G44700, AT1G55550, SCPL11, AT3G30110, AT5G50130, AT2G15250, AT5G41830, AT1G25240, OXP1, BNQ3,
AT3G52830, LPLAT1, AT1G13820, GAD5, AT3G17050, AT4G36190, AT4G04985, GER3, AT1G76720, AT3G21690, PP2-B13, CYCH;1, AT2G04290, RGE1, GTE7, AT1G16650, AT3G63340, AT5G27480, AT4G21437, AT3G18282, OLI2, AT5G42640, AT4G09070, AT2G07700, AT2G23690
